Organism: Homo sapiens
Source: Enrichr library Rummagene transcription factors
Set type: gene sets mined from supplementary tables of open-access papers
Resource: https://rummagene.com/

Genes (106):
ABCA1, ABCG1, ACSL5, ACSM3, ADORA1, AGT, AKAP6, ANG, ANK2, ATG9B, B3GNT5, B4GALNT2, BDKRB2, BMF, CASP1, CCL26, CD177, CDH12, CDH13, CDH3, CEACAM1, CEACAM21, CEACAM5, CEACAM6, CEACAM7,
CLGN, DENND2C, DHRS2, DISC1, DNAAF3, EHF, ELOVL3, EVA1A, FBXO16, FGF13, GBP1, GBP2, GBP3, GJA3, GPNMB, GPR162, HLA-DOB, HOXA3, IFIT2, IFITM1, IFITM3, IGFBP3, KIAA1549L, KRT12, KRT20,
LETM2, LOX, MAL2, MB, MMP9, MRAP2, MYPN, NCALD, NEUROG2, NIBAN1, NPL, OASL, PCDH1, PCED1B, PLCE1, PRKCG, PROS1, PSG1, PSG3, PSG4, PSG6, PSG7, PSG8, PSG9, PTPRH,
RAB17, RAB31, RADX, RASEF, RASSF6, SAMD9L, SCN8A, SEMA6D, SESN3, SHANK2, SLAMF8, SLC22A15, SLC38A3, SLC4A3, SLCO5A1, SLFN5, SORCS1, SPOCK1, STING1, SYCE2, SYTL2, TC2N, TCHH, TGFA, TMEM154,
TMEM86A, TNFRSF14, TRIM2, TXNIP, UST, VWDE

Gene set: PMC8507136-12935 2021 2224 MOESM5 ESM.xlsx-CREB1 Upregulated RRHO list-Unnamed 36 CREB1
Study: PMC8507136
